Organism: Homo sapiens
Source: Biocyc, Enrichment Map gene sets

Genes (2):
GPT2, GPT

Pathway: L-alanine biosynthesis
Identifier: ALANINE-SYN2-PWY
